Organism: Canis lupus familiaris
Source: Gene Ontology annotations
Aspect: biological process
Evidence codes: IEA electronic annotation

Genes annotated directly (1):
- RSAD2 (radical S-adenosyl methionine domain containing 2): involved in, IEA

Further genes annotated to more specific terms (23):
MTOR HMGB1 GPR183 IL21 TBX21 GATA3 CTSV LY9 TOX IL12B ENTPD7 MEN1 A0A8I3Q4C9 NFKBIZ PDP2 ASCL2 ICOS STAT4 KMT2A SEMA4A IL6 TMEM98 BATF

GO term: CD4-positive, alpha-beta T cell differentiation
The process in which a relatively unspecialized T cell acquires specialized features of a mature CD4-positive, alpha-beta T cell.
Identifier: GO:0043367
Synonyms: CD4-positive, alpha beta T cell differentiation; CD4-positive, alpha-beta T lymphocyte differentiation; CD4-positive, alpha-beta T-cell differentiation; CD4-positive, alpha-beta T-lymphocyte differentiation
Parent terms: is a CD4-positive, alpha-beta T cell activation; is a alpha-beta T cell differentiation
Child terms with annotated genes: CD4-positive, CD25-positive, alpha-beta regulatory T cell differentiation (1); T-helper cell differentiation (21); CD4-positive, alpha-beta T cell lineage commitment (8)
